Organism: Homo sapiens
Source: miEAA, GO Annotations indirect mature

microRNAs (64):
hsa-miR-335-3p hsa-miR-124-3p hsa-miR-509-3-5p hsa-miR-6773-3p hsa-miR-199b-3p hsa-miR-9-5p hsa-miR-1264 hsa-miR-103a-3p hsa-miR-548az-5p hsa-miR-1908-5p hsa-miR-4745-3p hsa-miR-199a-3p hsa-miR-3129-5p hsa-miR-4747-3p hsa-miR-5692a hsa-miR-337-3p hsa-miR-615-3p hsa-miR-627-3p hsa-miR-4418 hsa-miR-215-5p hsa-miR-3622b-5p hsa-miR-26b-5p hsa-miR-378a-3p hsa-miR-548n hsa-miR-324-5p
hsa-miR-335-5p hsa-miR-377-3p hsa-miR-516b-3p hsa-miR-5196-5p hsa-miR-3158-5p hsa-miR-576-5p hsa-miR-202-5p hsa-miR-298 hsa-miR-5681a hsa-miR-6768-5p hsa-miR-663a hsa-miR-581 hsa-miR-4672 hsa-miR-222-5p hsa-miR-215-3p hsa-miR-4747-5p hsa-miR-1179 hsa-miR-7162-5p hsa-miR-4310 hsa-miR-516a-3p hsa-miR-555 hsa-miR-8069 hsa-miR-4493 hsa-miR-6820-5p hsa-miR-4789-5p
hsa-miR-6787-5p hsa-miR-548t-5p hsa-miR-4263 hsa-miR-192-5p hsa-miR-4761-3p hsa-miR-6881-5p hsa-miR-6126 hsa-miR-26a-5p hsa-miR-7157-5p hsa-miR-1538 hsa-miR-509-5p hsa-miR-1228-3p hsa-miR-936 hsa-miR-4735-5p

microRNA set: bundle of His development (GO:0003166)
